# ID2

Organism: Homo sapiens
Source: Enrichr library BioPlex 2017
Set type: proteins that physically interact with the named protein or belong to its complex
Resource: http://bioplex.hms.harvard.edu/

Genes (22):
- MACF1 (microtubule actin crosslinking factor 1)
- SLTM (SAFB like transcription modulator)
- RABL6 (RAB, member RAS oncogene family like 6)
- CLASP2 (cytoplasmic linker associated protein 2)
- WBP11 (WW domain binding protein 11)
- DIDO1 (death inducer-obliterator 1)
- ZGPAT (zinc finger CCCH-type and G-patch domain containing)
- TCF3 (transcription factor 3)
- HDGFL2 (HDGF like 2)
- UBE2E1 (ubiquitin conjugating enzyme E2 E1)
- YY1 (YY1 transcription factor)
- KLHL20 (kelch like family member 20)
- TCF12 (transcription factor 12)
- PHF3 (PHD finger protein 3)
- TCF4 (transcription factor 4)
- ID4 (inhibitor of DNA binding 4)
- RBM27 (RNA binding motif protein 27)
- RCBTB2 (RCC1 and BTB domain containing protein 2)
- FSAF1 (40S small subunit processome assembly factor 1)
- CFDP1 (chromatin remodeling protein CFDP1)
- AFDN (afadin, adherens junction formation factor)
- KIF20B (kinesin family member 20B)
